Organism: Homo sapiens
Source: ChEA3 tissue library, brain
Content: genes co-expressed with the factor in samples of this tissue

Co-expressed genes (300):
MT-ATP8, ITM2A, MT-ND3, VDAC1P12, TOLLIP, PRRT1, PRKAR1B, MT-ND4L, VAMP2, TLE5, RUNDC3A, CA11, SYN1, DMTN, SNPH, HR, MAP1LC3A, SNCB, SIRPA, FBXL16, CAMK2B, ITPK1, CAMK2N1, TMEM59L, NRGN,
TNFSF12, GNAO1, CDK5R2, ASPNAT, DGKZ, FAIM2, CEND1, KCNAB2, NR1D1, SEPTIN5, TMEM240, RHOB, PACSIN1, ST6GALNAC6, SLC22A17, NCDN, NBL1, PIP5K1C, JPH4, JPH3, SH3GLB2, PSD, SULT4A1, YPEL3, PHYHIP,
MAPRE3, SYNPO, ABHD8, PDZD4, PNCK, CBX7, SLC25A23, CPLX2, SLC8A2, FKBP8, GOLGA7B, FXYD1, KCNJ9, MGLL, TUBA4A, IQSEC2, FBXO44, LYNX1, RAB3A, UNC5A, KNDC1, BRSK1, AGAP3, NEURL1, PIANP,
HCN2, IQSEC3, SLC17A7, PNMA8B, PRKCG, GALNT9, GRK2, SCAMP5, CHST1, CLIP3, DLG4, KIFC2, PRNP, ATP6V1G2, SOX18, CPLX1, TPPP, MAP3K10, GDI1, TOM1L2, SHISA4, CAMTA2, ARF3, NDRG2, TNK2,
OLFM1, RPH3A, MAPK8IP1, WBP2, ITPKA, ADORA1, ARHGDIG, SCN1B, PPP2R2C, NRN1, ZBTB4, RP5-1187M17.10, IGSF8, MT-ND1, TMEM151A, THRA, SYNGR1, THY1, SYP, PTK2B, AIFM3, SPRYD3, DIRAS1, NHERF2, ASPHD1,
GPR162, EXTL1, CELF4, AJM1, HAPLN4, MAPK8IP2, CHRM1, MT-ND2, DNM1, DNAJB2, GABRD, KLC2, NTN3, B4GAT1, NCS1, ADGRL1, EPHB6, KCNJ4, APBB1, ANKRD34A, HPCA, GRINA, EEF1A2, OGDHL, NDRG4,
ZER1, DDN, DLGAP3, ADGRF5, GAS2L1, HSPA1A, NRXN2, ADAP1, IQSEC1, ARHGEF4, FBXO41, STX1B, FAM107A, GIT1, LMTK3, PALM, SRCIN1, PPP1R9B, PANX2, FBXO2, PINK1, ABTB1, CPNE5, AGAP2, CEP170B,
SLC12A5, ADAM11, KCNK1, SPOCK2, AC255361.1, STXBP1, SLC6A1, GABBR1, NPTXR, KCNC3, SLC6A7, MEF2D, SYT7, S100A1, LGI3, PRRT2, ALDOC, SLC6A17, B3GAT1, CACNG3, LMO4, SNAP91, YWHAH, MT3, NGEF,
VSTM2B, SHISA7, PTGDS, CABP1, FAM163B, ATP2B3, MTSS2, GSK3A, NAPA, PPP1R12C, KCNH3, TMCC2, DPP7, ITM2C, CAMKK1, NFIX, SEMA3G, BEGAIN, ARHGEF25, RNF112, CALY, MAPK3, MAPK8IP3, TMEM179, HTR5A,
PPP3R1, CDH22, TUBB4A, CLSTN1, CCK, GABARAPL1, HPCAL1, RAPGEFL1, SV2A, TMEM130, TCEAL6, MINK1, RASGRF1, RCAN2, RBFOX1, PLEKHM2, RASD2, TMEM151B, KLHDC3, SNTA1, RTN3, JADE2, EPB41L1, LMTK1, ATP6V0E2,
NSMF, STMN3, RNF208, GRIN1, CTSF, HRH3, VWA5B2, PDXP, RAP1GAP, MT-ATP6, FOXO4, NPDC1, RGS11, TEF, CDIP1, ARHGAP23, CBX6, BCL2L2, CX3CL1, VIPR1, MTCH1, CASKIN1, NTM, CAMK2A, RHBDL1,
CAMKK2, CLEC2L, SCRT1, RTN1, SHANK1, ENO2, ZFYVE28, SCN2B, PPP2R5B, PCSK1N, CNTNAP1, GNG7, ADGRB2, TTC9B, STX1A, SPOCK1, CACNB1, CKMT1B, CALM3, ZNF358, SYT5, COBL, SYN2, RASGEF1A, KIF5A

Transcription factor: FOXQ1 (forkhead box Q1)
